Organism: Mus musculus
Source: miEAA, miRWalk GO mature

microRNAs (10):
- mmu-miR-7b-5p
- mmu-miR-181b-5p
- mmu-miR-324-3p
- mmu-miR-181a-5p
- mmu-miR-124-3p
- mmu-miR-103-3p
- mmu-miR-362-5p
- mmu-miR-340-5p
- mmu-miR-136-5p
- mmu-miR-122-5p

microRNA set: GO0050662 coenzyme binding
